Organism: Homo sapiens
Source: miEAA, miRPathDB GO Cellular component mature

microRNAs (1):
hsa-miR-27a-3p

microRNA set: retromer cargo-selective complex
